Organism: Danio rerio
Source: Alliance of Genome Resources disease annotations
Evidence codes: IEA electronic annotation

Associated genes (2):
- ttn.1 (titin, tandem duplicate 1): implicated via orthology, IEA based on TTN (Hsa)
- ttn.2 (titin, tandem duplicate 2): implicated via orthology, IEA based on TTN (Hsa)

Disease: hypertrophic cardiomyopathy 9
A familial hypertrophic cardiomyopathy that has material basis in heterozygous mutation in the TTN gene on chromosome 2q31.
Identifier: DOID:0110315
Synonyms: cardiomyopathy, familial hypertrophic, 9; CMH9
Parent terms: is a familial hypertrophic cardiomyopathy
